microRNA set: GO0042129 regulation of t cell proliferation
Species: Mus musculus
Database: miEAA, miRWalk GO mature

microRNAs (3):
mmu-miR-9-5p, mmu-miR-200a-3p, mmu-miR-324-3p
